RNA polymerase II core complex assembly
Sus scrofa, Gene Ontology annotations

The aggregation, arrangement and bonding together of a set of components to form the eukaryotic RNA polymerase II core complex.

Identifier: GO:1990114
Synonyms: DNA-directed RNA polymerase II, core complex assembly
Parent terms: is a protein-containing complex assembly
Aspect: biological process
Evidence codes: IEA electronic annotation

Genes annotated directly (1):
- GTF2B (general transcription factor IIB): involved in, IEA
